LGSN (Homo sapiens): relations recorded in curated interaction databases

LGSN interacts with NEK4 (IntAct/BioGRID) [PMID 25798074]; TBCB (BioGRID) [PMID 26344197]; YBX1 (IntAct) [PMID 23986595].